ribosome (GO:0005840)
Danio rerio, FishEnrichr library GO Cellular Component 2018

Set type: genes annotated to a Gene Ontology cellular component

Genes (21):
- denr (density regulated re-initiation and release factor)
- eif2ak2 (eukaryotic translation initiation factor 2-alpha kinase 2)
- eif2ak3 (eukaryotic translation initiation factor 2 alpha kinase 3)
- eif3ha (eukaryotic translation initiation factor 3, subunit H, a)
- eif3hb (eukaryotic translation initiation factor 3, subunit H, b)
- hspa14 (heat shock protein family A (Hsp70) member 14)
- mrpl11 (mitochondrial ribosomal protein L11)
- mrpl13 (mitochondrial ribosomal protein L13)
- mrps7 (mitochondrial ribosomal protein S7)
- naa10 (N-alpha-acetyltransferase 10, NatA catalytic subuni)
- pkz (protein kinase containing Z-DNA binding domains)
- rpl12 (ribosomal protein L12)
- rpl13a (ribosomal protein L13a)
- rps19 (ribosomal protein S19)
- rps21 (ribosomal protein S21)
- rps23 (ribosomal protein S23)
- rps28 (ribosomal protein S28)
- rps5 (ribosomal protein S5)
- si:dkey-17e16
- tma16 (translation machinery associated 16 homolog)
- zc3h15 (zinc finger CCCH-type containing 15)
